Organism: Bos taurus
Source: Gene Ontology annotations
Aspect: biological process
Evidence codes: IEA electronic annotation

Genes annotated directly (1):
- SNX12 (sorting nexin 12): involved in, IEA

GO term: negative regulation of early endosome to late endosome transport
Any process that stops, prevents or reduces the frequency, rate or extent of early endosome to late endosome transport.
Identifier: GO:2000642
Parent terms: is a negative regulation of intracellular transport; is a regulation of early endosome to late endosome transport
Regulates: negatively regulates early endosome to late endosome transport
